Disease: maturity-onset diabetes of the young type 1
Species: Homo sapiens
Database: Rat Genome Database disease ontology annotations
Description: A maturity-onset diabetes of the young that has material basis in mutation in the HNF4A gene on chromosome 20.
Identifier: DOID:0111099
Synonyms: Diabetes Mellitus Type 2; Mild Juvenile Diabetes Mellitus; MODY1; MODY, Type 1
Parent terms: is a maturity-onset diabetes of the young
Evidence codes: EXP inferred from experiment; IAGP association of genotype and phenotype; ISS sequence or structural similarity

Genes annotated directly (88):
- PPARG (peroxisome proliferator activated receptor gamma): IAGP from ClinVar; IAGP from ClinVar PMID:10622252; IAGP from ClinVar PMID:21479595; 2 more
- AKT2 (AKT serine/threonine kinase 2): IAGP from ClinVar; IAGP from ClinVar PMID:25741868; IAGP from ClinVar PMID:28492532
- NOD2 (nucleotide binding oligomerization domain containing 2): IAGP from ClinVar PMID:11385576
- SLC5A2 (solute carrier family 5 member 2): IAGP from ClinVar PMID:14569097
- PPP1R3A (protein phosphatase 1 regulatory subunit 3A): IAGP from ClinVar PMID:25741868
- PMS2 (PMS1 homolog 2, mismatch repair system component): IAGP from ClinVar PMID:28492532
- SDCCAG8 (SHH signaling and ciliogenesis regulator SDCCAG8): IAGP from ClinVar PMID:25741868
- COL5A1 (collagen type V alpha 1 chain): IAGP from ClinVar PMID:25741868
- NLRP3 (NLR family pyrin domain containing 3): IAGP from ClinVar PMID:11687797
- IRS2 (insulin receptor substrate 2): IAGP from ClinVar; IAGP from ClinVar PMID:25741868
- ATM (ATM serine/threonine kinase): IAGP from ClinVar PMID:17344846
- MPO (myeloperoxidase): IAGP from ClinVar PMID:15108282
- GPD2 (glycerol-3-phosphate dehydrogenase 2): IAGP from ClinVar; IAGP from ClinVar PMID:25741868
- ABCC8 (ATP binding cassette subfamily C member 8): IAGP from ClinVar PMID:10204114; IAGP from ClinVar PMID:10400694; IAGP from ClinVar PMID:10426386; 25 more
- AHI1 (Abelson helper integration site 1): IAGP from ClinVar PMID:28492532
- CD36 (CD36 molecule (CD36 blood group)): IAGP from ClinVar PMID:16911630; IAGP from ClinVar PMID:25741868
- CLCN1 (chloride voltage-gated channel 1): IAGP from ClinVar PMID:10737121
- MT-TL1 (mitochondrially encoded tRNA leucine 1 (UUA/G)): IAGP from ClinVar PMID:10799437
- WFS1 (wolframin ER transmembrane glycoprotein): IAGP from ClinVar PMID:10521293; IAGP from ClinVar PMID:10679252; IAGP from ClinVar PMID:11244483; 24 more
- CHEK2 (checkpoint kinase 2): IAGP from ClinVar PMID:10617473
- IFT57 (intraflagellar transport 57): IAGP from ClinVar PMID:25741868
- LRSAM1 (leucine rich repeat and sterile alpha motif containing 1): IAGP from ClinVar PMID:25741868
- MKS1 (MKS transition zone complex subunit 1): IAGP from ClinVar PMID:24608809; IAGP from ClinVar PMID:25741868; IAGP from ClinVar PMID:28492532
- PSMG2 (proteasome assembly chaperone 2): IAGP from ClinVar PMID:28492532
- GJB2 (gap junction protein beta 2): IAGP from ClinVar PMID:10376574
- PLCG2 (phospholipase C gamma 2): IAGP from ClinVar PMID:25741868
- APC (APC regulator of Wnt signaling pathway): IAGP from ClinVar PMID:1316610; IAGP from ClinVar PMID:25741868
- TGFBR2 (transforming growth factor beta receptor 2): IAGP from ClinVar PMID:21270064
- IFT74 (intraflagellar transport 74): IAGP from ClinVar PMID:25741868; IAGP from ClinVar PMID:28492532
- KLF11 (KLF transcription factor 11): IAGP from ClinVar PMID:15774581
- FANCG (FA complementation group G): IAGP from ClinVar PMID:25741868
- GLIS3 (GLIS family zinc finger 3): IAGP from ClinVar PMID:28492532
- PDX1 (pancreatic and duodenal homeobox 1): IAGP from ClinVar; IAGP from ClinVar PMID:10545530; IAGP from ClinVar PMID:21569088; 2 more
- GCK (glucokinase): IAGP from ClinVar PMID:10426385; IAGP from ClinVar PMID:10525657; IAGP from ClinVar PMID:11508276; 11 more
- APOA1 (apolipoprotein A1): IAGP from ClinVar PMID:25741868
- INS (insulin): IAGP from ClinVar PMID:25741868
- DKC1 (dyskerin pseudouridine synthase 1): IAGP from ClinVar PMID:25741868
- GNAS (GNAS complex locus): IAGP from ClinVar; IAGP from ClinVar PMID:11784876
- RBPJ (recombination signal binding protein for immunoglobulin kappa J region): IAGP from ClinVar; IAGP from ClinVar PMID:29924900
- KCNJ11 (potassium inwardly rectifying channel subfamily J member 11): IAGP from ClinVar PMID:10559219; IAGP from ClinVar PMID:11318841; IAGP from ClinVar PMID:15562009; 10 more
- RYR1 (ryanodine receptor 1): IAGP from ClinVar PMID:11873057; IAGP from ClinVar PMID:25741868
- UNG (uracil DNA glycosylase): IAGP from ClinVar PMID:17029639
- ACADS (acyl-CoA dehydrogenase short chain): IAGP from ClinVar PMID:18523805
- SLC30A8 (solute carrier family 30 member 8): IAGP from ClinVar PMID:25741868
- CEL (carboxyl ester lipase): IAGP from ClinVar PMID:25741868
- ENPP1 (ectonucleotide pyrophosphatase/phosphodiesterase 1): IAGP from ClinVar; IAGP from ClinVar PMID:10480624; IAGP from ClinVar PMID:12881724; 5 more
- MT-CO1 (mitochondrially encoded cytochrome c oxidase I): IAGP from ClinVar PMID:15647368
- LIPC (lipase C, hepatic type): IAGP from ClinVar; IAGP from ClinVar PMID:12777476; IAGP from ClinVar PMID:25741868; 1 more
- STK11 (serine/threonine kinase 11): IAGP from ClinVar PMID:25741868
- CTNNA1 (catenin alpha 1): IAGP from ClinVar PMID:28492532
- FKRP (fukutin related protein): IAGP from ClinVar PMID:28492532
- MEN1 (menin 1): IAGP from ClinVar PMID:24915123
- POMC (proopiomelanocortin): IAGP from ClinVar; IAGP from ClinVar PMID:25741868; IAGP from ClinVar PMID:28492532
- H1-4 (H1.4 linker histone, cluster member): IAGP from ClinVar PMID:23945933
- IRS1 (insulin receptor substrate 1): IAGP from ClinVar; IAGP from ClinVar PMID:12679424
- SLC2A2 (solute carrier family 2 member 2): IAGP from ClinVar PMID:11810292; IAGP from ClinVar PMID:25741868
- ALMS1 (ALMS1 centrosome and basal body associated protein): IAGP from ClinVar; IAGP from ClinVar PMID:22876109; IAGP from ClinVar PMID:24033266; 2 more
- CCDC78 (coiled-coil domain containing 78): IAGP from ClinVar PMID:25741868
- HNF1A (HNF1 homeobox A): IAGP from ClinVar PMID:10027594; IAGP from ClinVar PMID:10078571; IAGP from ClinVar PMID:10333057; 12 more
- MAN2B1 (mannosidase alpha class 2B member 1): IAGP from ClinVar PMID:28492532
- AGRN (agrin): IAGP from ClinVar PMID:28492532
- NEUROD1 (neuronal differentiation 1): IAGP from ClinVar; IAGP from ClinVar PMID:25741868
- DSP (desmoplakin): IAGP from ClinVar PMID:25741868
- VPS13B (vacuolar protein sorting 13 homolog B): IAGP from ClinVar PMID:25741868; IAGP from ClinVar PMID:28492532
- BRCA2 (BRCA2 DNA repair associated): IAGP from ClinVar PMID:25741868
- ABCA1 (ATP binding cassette subfamily A member 1): IAGP from ClinVar PMID:28492532
- COL11A1 (collagen type XI alpha 1 chain): IAGP from ClinVar PMID:28492532
- LONP1 (lon peptidase 1, mitochondrial): IAGP from ClinVar PMID:28492532
- HNF1B (HNF1 homeobox B): IAGP from ClinVar; IAGP from ClinVar PMID:10672455; IAGP from ClinVar PMID:11845238; 5 more
- SCN4A (sodium voltage-gated channel alpha subunit 4): IAGP from ClinVar PMID:1310898
- LMF1 (lipase maturation factor 1): IAGP from ClinVar PMID:25741868
- MEFV (MEFV innate immunity regulator, pyrin): IAGP from ClinVar PMID:10090880
- KSR2 (kinase suppressor of ras 2): IAGP from ClinVar PMID:24209692
- EXT2 (exostosin glycosyltransferase 2): IAGP from ClinVar PMID:25741868
- TNFRSF13B (TNF receptor superfamily member 13B): IAGP from ClinVar PMID:16007086
- BTD (biotinidase): IAGP from ClinVar PMID:10206677
- PCSK9 (proprotein convertase subtilisin/kexin type 9): IAGP from ClinVar PMID:17316651; IAGP from ClinVar PMID:18266662
- CEP290 (centrosomal protein 290): IAGP from ClinVar PMID:25741868; IAGP from ClinVar PMID:28492532
- IFT172 (intraflagellar transport 172): IAGP from ClinVar PMID:25741868; IAGP from ClinVar PMID:28492532
- NF1 (neurofibromin 1): IAGP from ClinVar PMID:10678181
- APOB (apolipoprotein B): IAGP from ClinVar PMID:26467025; IAGP from ClinVar PMID:28492532
- TCF7L2 (transcription factor 7 like 2): IAGP from ClinVar PMID:25741868
- BBS1 (Bardet-Biedl syndrome 1): IAGP from ClinVar PMID:25741868
- GPIHBP1 (glycosylphosphatidylinositol anchored high density lipoprotein binding protein 1): IAGP from ClinVar; IAGP from ClinVar PMID:21816778
- PAX4 (paired box 4): IAGP from ClinVar PMID:17426099; IAGP from ClinVar PMID:17576681; IAGP from ClinVar PMID:18414213; 1 more
- HNF4A (hepatocyte nuclear factor 4 alpha): EXP from CTD PMID:21115832; IAGP from ClinVar; IAGP from OMIM; 31 more
- KIF11 (kinesin family member 11): IAGP from ClinVar PMID:25741868
- GLP1R (glucagon like peptide 1 receptor): IAGP from ClinVar PMID:25741868

Genes annotated directly: IAGP from ClinVar (18):
ABCG8, APOE, ASH1L, CAV1, CHMP2B, COL4A1, CUBN, CUL4B, INSR, LPL, MAPK8IP1, MC4R, PRMT7, PTF1A, RBPJL, RFX6, SCAF1, SIM1
